Organism: Homo sapiens
Source: miEAA, miRTarBase mature

microRNAs (18):
hsa-miR-141-3p hsa-miR-143-3p hsa-miR-190a-3p hsa-miR-214-3p hsa-miR-26b-5p hsa-miR-329-3p hsa-miR-362-3p hsa-miR-3941 hsa-miR-4708-5p hsa-miR-4770 hsa-miR-4789-3p hsa-miR-4789-5p hsa-miR-490-3p hsa-miR-5011-5p hsa-miR-603 hsa-miR-6088 hsa-miR-7-5p hsa-miR-8485

microRNA set: PAPPA
